Organism: Homo sapiens
Source: miEAA, miRPathDB GO Biological process mature

microRNAs (5):
- hsa-miR-429
- hsa-miR-3201
- hsa-miR-4791
- hsa-miR-200a-3p
- hsa-miR-494-3p

microRNA set: excitatory synapse assembly
